# IMAGe syndrome

Organism: Danio rerio
Source: Alliance of Genome Resources disease annotations
Evidence codes: IEA electronic annotation

A syndrome that is characterized by intrauterine growth restriction, metaphyseal dysplasia, adrenal hypoplasia congenita, genital abnormalities and has material basis in heterozygous mutation in the CDKN1C gene.

Associated genes (2):
- cdkn1ca (cyclin dependent kinase inhibitor 1Ca): implicated via orthology, IEA based on CDKN1C (Hsa)
- cdkn1cb (cyclin dependent kinase inhibitor 1Cb): implicated via orthology, IEA based on CDKN1C (Hsa)

Identifier: DOID:0050885
Synonyms: Adrenal Hypoplasia, Cytomegalic Type; IMAGE; intrauterine growth restriction, metaphyseal dysplasia, adrenal hypoplasia congenita, genital abnormalities; intrauterine growth retardation, metaphyseal dysplasia, adrenal hypoplasia congenita, and genital anomalies
Parent terms: is a syndrome; is a osteochondrodysplasia; is a Urogenital Abnormalities; is a Fetal Growth Retardation; is a Adrenal Insufficiency
